Organism: Homo sapiens
Source: ChEA3 tissue library, breast
Content: genes co-expressed with the factor in samples of this tissue

Co-expressed genes (300):
ZNF853, CGNL1, BCL9, HS6ST1, AL049829.1, SMO, MYH10, PRX, ZNF423, MDK, ITM2C, DACH1, CRB2, SOX17, MGAT3, MAPK8IP1, TRPC6, EFHD1, SLC35E1P1, GPC3, SMARCD1, ZER1, SLC22A17, ELAPOR1, WDTC1,
RERE, GLI3, LAMB2, LRIG1, SHROOM3, ALDH1A1, NXPH3, ADD1, BBS1, MARCHF8, DNALI1, SEMA4G, PRRC2B, DAPK1, BUB1B-PAK6, LEFTY1, SYNGR1, PBX2, SEMA3D, RP11-53M11.5, HMGA2, SELENON, HIP1, EFNB3, BEX4,
NUMA1, THSD4, ZNF740, ARHGEF17, DND1P1, ZMYM3, COL26A1, RTL6, CA8, IFT70A, BCAM, PGR, DAG1, ID4, AK5, PCIF1, HOXA10-HOXA9, OLFML1, IFT140, TAB1, B4GAT1, TEF, TNNC1, DIPK1B, SMAD7,
LMOD1, ABL1, CBX7, MVB12B, IRAG1, PREX2, PAX2, PURG, KLHL22, TRIM71, SLIT2, TGFBR3, TSPYL4, PDGFD, AC018641.7, GLYR1, CACHD1, MAGED2, SP2, MAP3K1, HOXA10, IGF2BP1, NECTIN2, GALNT16, HAND1,
SPRY1, CDK2AP2P2, NEURL1B, C17orf107, OLFML3, SLC40A1, TP53I11, MTNR1A, CIC, ELFN1, PLXND1, PEG10, PAWRP1, HDAC5, MYH11, LAMC3, SPMIP10, ARHGEF25, ADGRL2, LTBP3, C1orf226, SPHKAP, ACTA2, UNC119B, ADAMTS15,
DGCR2, ALAD, HIRAP1, MYLK, ENTR1P2, BCORL1, BAHD1, PDK2, MAGED1, USP30, SLC45A1, IFT70B, OR1L8, OR7G1, SCMH1, USP51, RP11-468E2.6, FAM171A2, GJD3, CRIPTOP7, TMEM25, SPRED2, PYGO2, NRSN2, PLPPR3,
RP11-261B23.1, ZC3H7B, SLC47A1P1, CERS1, CTF1, VGLL2, SMOC2, UBQLN4, ZFTA, DDAH2, ITGA9, AP000350.7, LRRC14, NOTCH3, PATZ1, RSPO3, OR13C6P, CHADL, CCKAR, ASCL5, COX11P1, UBA52P5, TRMT112P7, RP11-357G3.1, TBC1D3P6,
CXCL12, EEF1DP8, GEMIN2P1, POU5F1P2, IPPKP1, DUX4L12, CADM4, ADAMTS8, RFKP1, OR9G9, RP11-876N24.1, DNAJC19P2, RP11-359P18.8, GANAB, CBX5, RP11-64C12.9, OR1M4P, CSTP1, GS1-388B5.5, OR10G3, DAGLA, EFS, ACVR1B, RP11-31H15.2, RP11-85L21.5,
RP11-368M16.5, SRCAP, RAI2, USP19, AHCYP4, RP11-260A9.1, PIK3R5, NOS3, OR6C3, SLC7A3, OR2W5, TREHP1, NAGA, PTGER3, HCRTR1, RP11-453D16.1, H2ACP1, ZBTB4, MYRIP, RP5-1025A1.2, SRIP1, RP11-34H11.3, ABT1P1, CACFD1, THAP7,
SPATA3, RPS12P27, RCC2P6, NTN4, FMO8P, AC092568.1, FCGBP, MAF, ADAM11, AP000457.2, FAHD2B, IGHVII-30-1, RORC, AZIN2, KCNJ4, TMEM247, RP11-59K5.1, CEACAMP3, RP11-332G1.1, DAB1, PRRX2, ARNT, HTR6, ARSL, ZFYVE9P2,
ARID1A, PSKH1, TMEM47, PCDHB8, RP11-5P18.11, PCDHA2, KRTAP23-1, MARK2P14, RHBDL3, SALL4P5, SNX18P27, UBQLN4P1, TCF12, TRBVB, ADGRA2, AFF3, NPFF, ATF7, RAB5B, GPRC5B, ZSWIM8, LIN28A, IGHVII-31-1, CTD-2509G16.1, CREBBP,
TMSB15A, TPM1, PRLHR, IGLV3-30, RP11-259G18.1, GNG7, PBX1, MTND1P26, C4A, SAPCD2P2, RP11-73M18.11, DTX3, RP11-218C23.1, TNP1, SMARCA1, ARSD, GGN, CNN1, CCDC97, CHCHD2P8, ARRB1, CLSTN2, TLE2, CDRT15P1, NCOR2

Transcription factor: SALL2 (spalt like transcription factor 2)
